Organism: Homo sapiens
Source: Gene Ontology annotations
Aspect: biological process
Evidence codes: IDA direct assay; IEA electronic annotation; IMP mutant phenotype; ISS sequence or structural similarity; TAS traceable author statement

Genes annotated directly (4):
- FCER2 (Fc epsilon receptor II): involved in, IDA (part of defense response to bacterium) PMID:7544003
- IFNG (interferon gamma): involved in, IDA PMID:7544003
- MYO1G (myosin IG): involved in, ISS; IEA
- NOS2 (nitric oxide synthase 2): involved in, IMP PMID:7544003

Genes annotated directly: involved in, TAS (10):
PLD2, SYK, PTK2, LIMK1, PRKCE, ABL1, PRKCD, PAK1, PLPP4, PLA2G6

Genes annotated directly: involved in, TAS; IEA (9):
VAV1, YES1, FGR, VAV3, HCK, FYN, VAV2, SRC, LYN

GO term: Fc-gamma receptor signaling pathway involved in phagocytosis
An Fc-gamma receptor signaling pathway that contributes to the endocytic engulfment of external particulate material by phagocytes.
Identifier: GO:0038096
Synonyms: Fc gamma receptor-dependent phagocytosis; Fc-gamma receptor signalling pathway involved in phagocytosis; Fcgamma receptor-mediated phagocytosis; IgG-mediated phagocytosis
Parent terms: is a Fc receptor mediated stimulatory signaling pathway; is a Fc-gamma receptor signaling pathway; part of phagocytosis
